Compound: PD179845
Species: Homo sapiens
Database: Probes & Drugs

Targets (16):
- GABRD (gamma-aminobutyric acid type A receptor subunit delta): biochemical pActivity 6.41
- GABRQ (gamma-aminobutyric acid type A receptor subunit theta): biochemical pActivity 6.41
- GABRA6 (gamma-aminobutyric acid type A receptor subunit alpha6): biochemical pActivity 6.41
- GABRG3 (gamma-aminobutyric acid type A receptor subunit gamma3): biochemical pActivity 6.41
- GABRA4 (gamma-aminobutyric acid type A receptor subunit alpha4): biochemical pActivity 6.41
- GABRB2 (gamma-aminobutyric acid type A receptor subunit beta2): biochemical pActivity 6.41
- GABRE (gamma-aminobutyric acid type A receptor subunit epsilon): biochemical pActivity 6.41
- GABRG1 (gamma-aminobutyric acid type A receptor subunit gamma1): biochemical pActivity 6.41
- GABRA5 (gamma-aminobutyric acid type A receptor subunit alpha5): biochemical pActivity 6.41
- GABRB3 (gamma-aminobutyric acid type A receptor subunit beta3): biochemical pActivity 6.41
- GABRP (gamma-aminobutyric acid type A receptor subunit pi): biochemical pActivity 6.41
- GABRA2 (gamma-aminobutyric acid type A receptor subunit alpha2): biochemical pActivity 6.41
- GABRB1 (gamma-aminobutyric acid type A receptor subunit beta1): biochemical pActivity 6.41
- GABRG2 (gamma-aminobutyric acid type A receptor subunit gamma2): biochemical pActivity 6.41
- GABRA1 (gamma-aminobutyric acid type A receptor subunit alpha1): biochemical pActivity 6.41
- GABRA3 (gamma-aminobutyric acid type A receptor subunit alpha3): biochemical pActivity 6.41
